Organism: Homo sapiens
Source: Harmonizome dataset CTD Gene-Chemical Interactions
Set type: chemical
Association: gene-chemical associations by manual literature curation
Measurement: association by literature curation

Genes (55):
BDNF, CCL17, CCL2, CCL4, CCL5, CCR7, CD274, CD40, CD83, CD86, CSF2, CXCL2, CXCL8, ELAVL1, GSTA1, GSTA2, GSTA3, GSTA4, GSTM1, GSTM2, GSTM3, GSTM4, GSTM5, GSTP1, GSTT2,
GSTZ1, ICAM1, IFNG, IL10, IL12B, IL13, IL18, IL1A, IL1B, IL2, IL4, IL6, KEAP1, MAPK1, MAPK14, MAPK3, MAPK8, MGMT, MPO, NFE2L2, NOS2, PRDX1, PRDX2, PRDX3, PRKCB,
SOD2, SPP1, TNF, TXN, TXNRD1

Gene list: Dinitrochlorobenzene
Link: http://ctdbase.org/detail.go?type=chem&acc=D004137
